Oryza sativa Japonica Group: curated Gene Ontology annotations (part 3 of 13)
Source: UniProt-GOA
Evidence codes: EXP inferred from experiment; IC inferred by curator; IDA direct assay; IEP expression pattern; IGC genomic context; IGI genetic interaction; IMP mutant phenotype; IPI physical interaction; ISO sequence orthology; ISS sequence or structural similarity; NAS non-traceable author statement; RCA reviewed computational analysis; TAS traceable author statement

negative regulation of DNA-templated transcription (biological process, GO:0045892)
- NIGT1 (Transcription factor NIGT1): involved in, IDA PMID:23324170
- Os01g0797600: involved in, IDA PMID:11487705; involved in, IDA PMID:21854687; involved in, IMP PMID:21831212
- WOX1: involved in, IDA PMID:25697101
- OSH1: involved in, IDA PMID:29915329
- AP2-1 (APETALA2-like protein 1): involved in, IMP PMID:20713616
- MYBS3 (Transcription factor MYBS3): involved in, IDA PMID:12172034
- WRKY28 (WRKY transcription factor WRKY28): involved in, IDA PMID:23462973
- HD1: involved in, IMP PMID:12700762
- G1L6: involved in, IMP PMID:29057928
- WRKY71: involved in, IMP PMID:18175928

negative regulation of abscisic acid-activated signaling pathway (biological process, GO:0009788)
- WRKY45-1 (Transcription factor WRKY45-1): involved in, IDA PMID:21725029
- WRKY24 (WRKY transcription factor WRKY24): involved in, IMP PMID:15618416; involved in, IMP PMID:19199048
- PP2C53 (Protein phosphatase 2C 53): involved in, IMP PMID:26491145
- PP2C51 (Protein phosphatase 2C 51): involved in, IMP PMID:28000033

negative regulation of auxin mediated signaling pathway (biological process, GO:0010930)
- SWEET5: involved in, IMP PMID:24709840
- OSH1: involved in, IMP PMID:29915329
- FTIP7: involved in, IDA PMID:29915329

negative regulation of brassinosteroid mediated signaling pathway (biological process, GO:1900458)
- MADS22: involved in, IMP PMID:18182025
- GSK1 (Shaggy-related protein kinase GSK1): involved in, IMP PMID:17690841
- LIC (Zinc finger CCCH domain-containing protein 46): involved in, IMP PMID:22570626
- REM4.1: involved in, IMP PMID:27424498
- MADS55 (MADS-box transcription factor 55): involved in, IMP PMID:18182025
- GSK2 (Shaggy-related protein kinase GSK2): involved in, IMP PMID:22685166

negative regulation of catalytic activity (biological process, GO:0043086)
- TRXH (Thioredoxin H1): involved in, IDA PMID:19665023

negative regulation of cell population proliferation (biological process, GO:0008285)
- SL1: involved in, IMP PMID:19207212; involved in, IMP PMID:19453444
- RTFL3 (Small polypeptide ROTUNDIFOLIA LIKE 3): involved in, IMP PMID:25701405

negative regulation of cytokinin-activated signaling pathway (biological process, GO:0080037)
- CRL5: involved in, IMP PMID:21481033

negative regulation of defense response (biological process, GO:0031348)
- LSD1 (Protein LSD1): involved in, IMP PMID:15915636
- SPL11 (E3 ubiquitin-protein ligase SPL11): involved in, IMP PMID:15377756

negative regulation of defense response to bacterium (biological process, GO:1900425)
- WRKY45-1: involved in, IMP PMID:19700558
- YCHF1 (Obg-like ATPase 1): involved in, IMP PMID:26912459
- WRKY62 (WRKY transcription factor WRKY62): involved in, IMP PMID:19825552

negative regulation of gene expression (biological process, GO:0010629)
- MOF1: involved in, IDA PMID:32680975

negative regulation of gene expression via chromosomal CpG island methylation (biological process, GO:0044027)
- MET1A: involved in, ISS
- MET1B: involved in, IMP PMID:24535433; involved in, IMP PMID:25002488; involved in, ISS

negative regulation of gene expression, epigenetic (biological process, GO:0045814)
- SE14 (Probable lysine-specific demethylase SE14): involved in, IMP PMID:24759811
- JMJ703 (Lysine-specific demethylase JMJ703): involved in, IDA PMID:23319643

negative regulation of gibberellic acid mediated signaling pathway (biological process, GO:0009938)
- WRKY24: involved in, IMP PMID:19199048
- WRKY51 (WRKY transcription factor WRKY51): involved in, IMP PMID:16623886
- WRKY71: involved in, IDA PMID:15047897

negative regulation of long-day photoperiodism, flowering (biological process, GO:0048579)
- SE14: involved in, IMP PMID:24759811
- GHD7 (Transcription factor GHD7): involved in, IMP PMID:18454147
- NFYC2 (Nuclear transcription factor Y subunit C-2): involved in, IMP PMID:26542958
- HD5 (Nuclear transcription factor Y subunit B-11): involved in, IMP PMID:20566706
- NFYC4 (Nuclear transcription factor Y subunit C-4): involved in, IMP PMID:26542958
- PRR37 (Two-component response regulator-like PRR37): involved in, IMP PMID:25378698
- SPIN1 (KH domain-containing protein SPIN1): involved in, IMP PMID:18586868
- HD1: involved in, IMP PMID:12700762
- PI4KG4 (Phosphatidylinositol 4-kinase gamma 4): involved in, IMP PMID:28254780

negative regulation of mitotic metaphase/anaphase transition (biological process, GO:0045841)
- RAA1 (Flowering-promoting factor 1-like protein 1): involved in, IDA PMID:18701670

negative regulation of organ growth (biological process, GO:0046621)
- SAUR39 (Auxin-responsive protein SAUR36): involved in, IMP PMID:19700562

negative regulation of plant-type hypersensitive response (biological process, GO:0034051)
- LSD1: involved in, IMP PMID:15915636

negative regulation of programmed cell death (biological process, GO:0043069)
- SPL11: involved in, IMP PMID:15377756
- CERK: involved in, IDA PMID:21483860

negative regulation of protein serine/threonine kinase activity (biological process, GO:0071901)
- EL2 (Cyclin-dependent protein kinase inhibitor EL2): involved in, IDA PMID:17599908

negative regulation of red or far-red light signaling pathway (biological process, GO:0090229)
- PIL15 (Transcription factor PHYTOCHROME INTERACTING FACTOR-LIKE 15): involved in, IDA PMID:17485859
- PIL13: involved in, IDA PMID:17485859

negative regulation of response to salt stress (biological process, GO:1901001)
- EIL2 (Protein ETHYLENE-INSENSITIVE 3-like 2): involved in, IMP PMID:25995326
- EIL1A: involved in, IMP PMID:25995326
- YCHF1: involved in, IMP PMID:23550829
- SIT1 (L-type lectin-domain containing receptor kinase SIT1): involved in, IMP PMID:24907341
- SIT2 (L-type lectin-domain containing receptor kinase SIT2): involved in, IMP PMID:24907341
- CPK21 (Calcium-dependent protein kinase 21): involved in, IMP PMID:21136139

negative regulation of response to water deprivation (biological process, GO:0080148)
- WRKY45-1: involved in, IDA PMID:21725029
- DIS1 (E3 ubiquitin-protein ligase DIS1): involved in, IMP PMID:21719639

negative regulation of short-day photoperiodism, flowering (biological process, GO:0048577)
- CO3 (Zinc finger protein CO3): involved in, IMP PMID:18449564
- SPIN1: involved in, IMP PMID:18586868

negative regulation of transcription by RNA polymerase II (biological process, GO:0000122)
- HAZ1 (Homeobox protein HAZ1): involved in, IDA (has input UniProtKB:Q852L0) PMID:21951842

negative regulation of unidimensional cell growth (biological process, GO:0051511)
- ILI4: involved in, IMP PMID:29610209
- RLI1: involved in, IMP PMID:29610209
- BC1: involved in, IMP PMID:29610209
- SPX2: involved in, IMP PMID:29610209
- SPX1: involved in, IMP PMID:29610209

nicotinate metabolic process (biological process, GO:1901847)
- NANMT1 (Nicotinate N-methyltransferase 1): involved in, IDA PMID:28533213

nitrate transmembrane transport (biological process, GO:0015706)
- NRT2.3 (High-affinity nitrate transporter 2.3): involved in, IDA PMID:21486304
- NRT2.1 (High-affinity nitrate transporter 2.1): involved in, IDA PMID:21486304
- NRT2.2 (High-affinity nitrate transporter 2.2): involved in, IDA PMID:21486304
- NAR2.1 (High-affinity nitrate transporter-activating protein 2.1): involved in, IDA PMID:21486304

nonphotochemical quenching (biological process, GO:0010196)
- PSBS1 (Photosystem II 22 kDa protein 1, chloroplastic): involved in, IMP PMID:17459330; involved in, IMP PMID:21804028

nuclear migration (biological process, GO:0007097)
- KIN14Q: involved in, IMP PMID:20566563

nucleus localization (biological process, GO:0051647)
- KIN14Q: involved in, IMP PMID:20566563
- GCD1: involved in, IMP PMID:28585692

oxylipin biosynthetic process (biological process, GO:0031408)
- OPR7: involved in, IDA PMID:17938955
- OPR1: involved in, IDA PMID:12569412; involved in, IDA PMID:17938955

peptidyl-hypusine biosynthetic process (biological process, GO:0008612)
- LOC_Os12g43100 (Deoxyhypusine hydroxylase-B): involved in, ISS
- LOC_Os12g06620 (Deoxyhypusine hydroxylase-A): involved in, ISS

phenylpropanoid metabolic process (biological process, GO:0009698)
- 4CL3 (4-coumarate--CoA ligase 3): involved in, IDA PMID:21807887
- 4CL5 (4-coumarate--CoA ligase 5): involved in, IDA PMID:21807887
- 4CL1 (4-coumarate--CoA ligase 1): involved in, IDA PMID:21807887
- 4CL2 (4-coumarate--CoA ligase 2): involved in, IDA PMID:21807887
- 4CL4: involved in, IDA PMID:21807887

phloem or xylem histogenesis (biological process, GO:0010087)
- APO1: involved in, IMP PMID:20151298

phosphate ion homeostasis (biological process, GO:0055062)
- BHLH6: involved in, IMP PMID:33128314

phosphate ion transport (biological process, GO:0006817)
- PHO1-2 (Phosphate transporter PHO1-2): involved in, IMP PMID:20081045

phosphoenolpyruvate transport (biological process, GO:0015714)
- PPT3 (Phosphoenolpyruvate/phosphate translocator 3, chloroplastic): involved in, IDA PMID:17981875
- PPT2 (Phosphoenolpyruvate/phosphate translocator 2, chloroplastic): involved in, IDA PMID:17981875
- PPT1 (Phosphoenolpyruvate/phosphate translocator 1, chloroplastic): involved in, IDA PMID:17981875

phosphorelay signal transduction system (biological process, GO:0000160)
- RR22: involved in, IDA PMID:22383541

photoperiodism (biological process, GO:0009648)
- HD6: involved in, IMP PMID:11416158
- HO1: involved in, IMP PMID:10849355

photoperiodism, flowering (biological process, GO:0048573)
- LFL1 (B3 domain-containing protein LFL1): involved in, IMP PMID:17913295
- AOC: involved in, IMP PMID:23347338
- RFT1: involved in, IMP PMID:19762423
- HO1: involved in, IMP PMID:19675157

photorespiration (biological process, GO:0009853)
- GLO5 (Glycolate oxidase 5): involved in, ISS
- GLO3 (Glycolate oxidase 3): involved in, ISS
- GLO4 (Peroxisomal (S)-2-hydroxy-acid oxidase GLO4): involved in, ISS
- GLO1 (Glycolate oxidase 1): involved in, IMP PMID:19264754
- GLO2 (Glycolate oxidase 2): involved in, ISS

photosynthesis (biological process, GO:0015979)
- CAB1R (Chlorophyll a-b binding protein 1, chloroplastic): involved in, ISS PMID:2649869; involved in, ISS PMID:9055819; involved in, ISS PMID:1392604
- CAB2R (Chlorophyll a-b binding protein 2, chloroplastic): involved in, ISS PMID:2649869; involved in, ISS PMID:9055819; involved in, ISS PMID:1392604

photosystem I assembly (biological process, GO:0048564)
- OTP51: involved in, IMP PMID:22353560
- PSA2 (Protein PHOTOSYSTEM I ASSEMBLY 2, chloroplastic): involved in, ISS

photosystem stoichiometry adjustment (biological process, GO:0080005)
- SIGA (RNA polymerase sigma factor sigA): involved in, IMP PMID:17651366

phyllotactic patterning (biological process, GO:0060771)
- TAC1: involved in, IMP PMID:17908158

plant epidermal cell differentiation (biological process, GO:0090627)
- CR4: involved in, IMP PMID:22332708

plant epidermal cell fate specification (biological process, GO:0090628)
- ADL1: involved in, ISS

plant organ development (biological process, GO:0099402)
- CR4: involved in, IMP PMID:22899082
- CGA1: involved in, IMP PMID:23548780

plant ovule development (biological process, GO:0048481)
- MADS13: involved in, IMP PMID:17877710

plant-type cell wall biogenesis (biological process, GO:0009832)
- KIN4A: involved in, IMP PMID:20444225

plant-type cell wall loosening (biological process, GO:0009828)
- EXPB15 (Expansin-B15): involved in, ISS
- EXLA3 (Expansin-like A3): involved in, ISS
- EXPB3 (Expansin-B3): involved in, ISS
- EXPA1 (Expansin-A1): involved in, ISS
- EXLA1 (Expansin-like A1): involved in, ISS
- EXPB12 (Expansin-B12): involved in, ISS
- EXPA29 (Expansin-A29): involved in, ISS
- EXPA7 (Expansin-A7): involved in, ISS
- EXPA33 (Expansin-A33): involved in, ISS
- EXPB1a (Expansin-B1): involved in, ISS
- EXPB10 (Expansin-B10): involved in, ISS
- EXPB14 (Putative expansin-B14): involved in, ISS
- EXPB4 (Expansin-B4): involved in, ISS
- EXPA13 (Expansin-A13): involved in, ISS
- EXPA15 (Expansin-A15): involved in, ISS
- EXPA27 (Putative expansin-A27): involved in, ISS
- EXPB17 (Expansin-B17): involved in, ISS
- EXPB11 (Expansin-B11): involved in, ISS
- EXPA5 (Expansin-A5): involved in, ISS
- EXPA23.1 (Expansin-A23): involved in, ISS
- EXLB1 (Expansin-like B1): involved in, ISS
- EXPA28 (Expansin-A28): involved in, ISS
- EXPA31 (Expansin-A31): involved in, ISS
- EXPB13 (Expansin-B13): involved in, ISS
- EXPA25 (Expansin-A25): involved in, ISS
- EXPA4 (Expansin-A4): involved in, IDA PMID:12782731; involved in, ISS
- EXLA2 (Expansin-like A2): involved in, ISS
- EXPA2 (Expansin-A2): involved in, ISS
- EXLA4 (Expansin-like A4): involved in, ISS
- EXPA3 (Expansin-A3): involved in, ISS
- EXPA22 (Expansin-A22): involved in, ISS
- EXPA18 (Expansin-A18): involved in, ISS
- EXPB16 (Expansin-B16): involved in, ISS
- EXPA11 (Expansin-A11): involved in, ISS
- EXPB6 (Expansin-B6): involved in, ISS
- EXPB18 (Expansin-B18): involved in, ISS
- EXPA32 (Expansin-A32): involved in, ISS
- EXPA16 (Expansin-A16): involved in, ISS
- EXPA6 (Expansin-A6): involved in, ISS
- EXPA10 (Expansin-A10): involved in, ISS
- EXPA9 (Expansin-A9): involved in, ISS
- EXPB9 (Expansin-B9): involved in, ISS
- EXPB7 (Expansin-B7): involved in, ISS
- EXPA8 (Expansin-A8): involved in, ISS
- EXPA21 (Expansin-A21): involved in, ISS
- EXPA19 (Expansin-A19): involved in, ISS
- EXPB5 (Expansin-B5): involved in, ISS
- EXPA26 (Expansin-A26): involved in, ISS
- EXPB8 (Expansin-B8): involved in, ISS
- EXPA30 (Putative expansin-A30): involved in, ISS
- EXPA24 (Expansin-A24): involved in, ISS
- EXPB2 (Expansin-B2): involved in, ISS
- EXPA17 (Expansin-A17): involved in, ISS
- EXPA20 (Expansin-A20): involved in, ISS
- EXPA12 (Expansin-A12): involved in, ISS
- EXPA14 (Expansin-A14): involved in, ISS

plant-type cell wall organization (biological process, GO:0009664)
- XAT2 (Alpha-1,3-arabinosyltransferase XAT2): involved in, IMP PMID:22215597
- XAX1 (Beta-1,2-xylosyltransferease XAX1): involved in, IMP PMID:23027943
- XAT3 (Alpha-1,3-arabinosyltransferase XAT3): involved in, IMP PMID:22215597
- XYXT1 (Beta-1,2-xylosyltransferase XYXT1): involved in, IMP PMID:29325159
- BC10 (Glycosyltransferase BC10): involved in, IMP PMID:18939965; involved in, IMP PMID:27708650

plant-type cell wall organization or biogenesis (biological process, GO:0071669)
- CSLD4 (Cellulose synthase-like protein D4): involved in, IDA PMID:19765235
- EXPA4: involved in, IDA PMID:12782731

plant-type hypersensitive response (biological process, GO:0009626)
- PIK-1: involved in, IMP PMID:21118257
- PIK-2: involved in, IMP PMID:21118257
- RGA5: involved in, IMP PMID:23548743; involved in, IMP PMID:25024433
- RGA4: involved in, IMP PMID:23548743; involved in, IMP PMID:25024433

plant-type secondary cell wall biogenesis (biological process, GO:0009834)
- CESA4: involved in, ISO PMID:12970476; involved in, IMP PMID:12970476
- NAC076 (NAC domain-containing protein 76): involved in, ISS
- CESA7: involved in, ISO PMID:12970476; involved in, IMP PMID:12970476
- CESA9: involved in, ISO PMID:12970476; involved in, IMP PMID:12970476
- Q7XC81 (Fe2OG dioxygenase domain-containing protein): involved in, IMP PMID:22329407

plasmodesmata-mediated intercellular transport (biological process, GO:0010497)
- TRXH: involved in, IDA PMID:9599802

plastid organization (biological process, GO:0009657)
- TRXM: involved in, IMP PMID:18723667

plastoquinone biosynthetic process (biological process, GO:0010236)
- SPS1 (Solanesyl-diphosphate synthase 1, mitochondrial): involved in, IDA PMID:20421194
- FBN5 (Fibrillin protein 5 homolog): involved in, IMP PMID:28751900
- SPS2 (Solanesyl-diphosphate synthase 2, chloroplastic): involved in, IDA PMID:20421194

polarity specification of adaxial/abaxial axis (biological process, GO:0009944)
- DCL4: involved in, IMP PMID:17905898

pollen aperture formation (biological process, GO:0062075)
- INP1 (Protein INAPERTURATE POLLEN 1 homolog): involved in, IMP PMID:32284546
- LECRKS7 (L-type lectin-domain containing receptor kinase S.7): involved in, IMP PMID:32284546

pollen development (biological process, GO:0009555)
- MT4C (Metallothionein-like protein 4C): involved in, IMP PMID:21297036
- CINV1: involved in, IMP PMID:18317796
- RPA1A: involved in, IMP PMID:19812186
- NAC010: involved in, IMP PMID:22278768
- DTM1: involved in, IMP PMID:22111585
- GAMYB: involved in, IMP PMID:19454733
- EAT1: involved in, IMP PMID:23385589
- RAD (Flap endonuclease GEN-like 1): involved in, IMP PMID:15792960
- CP1 (Cysteine protease 1): involved in, IMP PMID:15356393
- GH3.8: involved in, IMP PMID:22016342
- UDT1: involved in, IMP PMID:16141453
- INP1: involved in, IMP PMID:32284546
- PTC1 (PHD finger protein PERSISTENT TAPETAL CELL 1): involved in, IMP PMID:21515697
- AIP2: involved in, IMP PMID:21467577
- LECRKS7: involved in, IMP PMID:31833176
- AIP1: involved in, IMP PMID:21467577
- API5 (Apoptosis inhibitor 5-like protein API5): involved in, IMP PMID:21467577
- GCD1: involved in, IMP PMID:29424430; involved in, IMP PMID:28585692

pollen exine formation (biological process, GO:0010584)
- GL1-5: involved in, IMP PMID:17138699
- CYP703A3: involved in, IMP PMID:24798002
- EPAD1 (Non-specific lipid-transfer protein EPAD1): involved in, IMP PMID:33093144
- C6 (Non-specific lipid-transfer protein C6): involved in, IMP PMID:20610705
- Os03g0167600 (Fatty acyl-CoA reductase): involved in, IMP PMID:21705642

pollen germination (biological process, GO:0009846)
- SUT1: involved in, IMP PMID:20603282
- KAO: involved in, IMP PMID:18083909
- PP2C13 (Probable protein phosphatase 2C member 13, mitochondrial): involved in, IMP PMID:18308761
- GCD1: involved in, IMP PMID:29424430

pollen maturation (biological process, GO:0010152)
- ABI5: involved in, IMP PMID:18236009
- CPK9 (Calcium-dependent protein kinase 9): involved in, IMP PMID:24884869
- AID1: involved in, IMP PMID:15247409
- BURP13 (BURP domain-containing protein 13): involved in, IMP PMID:14612572
- Q66VB0 (No pollen): involved in, IMP PMID:15952069
- Os06g0607900 (VASt domain-containing protein): involved in, IMP PMID:15952069

pollen tube growth (biological process, GO:0009860)
- KAO: involved in, IMP PMID:18083909

pollen wall assembly (biological process, GO:0010208)
- PKS21 (Type III polyketide synthase 21): involved in, IMP PMID:23231646
- PKS10 (Type III polyketide synthase 10): involved in, IMP PMID:28783252; involved in, IMP PMID:29411094
- STS1 (Transmembrane and coiled-coil domain-containing protein STS1): involved in, IMP PMID:36657664; involved in, IMP PMID:35748750

polyamine transport (biological process, GO:0015846)
- PUT1 (Polyamine transporter PUT1): involved in, IDA PMID:21796369

polyketide biosynthetic process (biological process, GO:0030639)
- PKS21: involved in, IDA PMID:23231646
- PKS10: involved in, IDA PMID:28783252

positive gravitropism (biological process, GO:0009958)
- ESV1: acts upstream of or within positive effect, IMP PMID:34367195
- DRO1 (Protein DEEPER ROOTING 1): involved in, IMP PMID:23913002

positive regulation of DNA-templated transcription (biological process, GO:0045893)
- DREB2B (Dehydration-responsive element-binding protein 2B): involved in, IDA PMID:20049613
- EIL2: involved in, IDA PMID:25995326
- NAC022 (NAC domain-containing protein 22): involved in, IDA PMID:26834774
- TGA2.1: involved in, IDA PMID:22353606
- WRKY24: involved in, IDA PMID:26025535
- GLK1 (Probable transcription factor GLK1): involved in, IGI PMID:19808806
- RLI1: involved in, IDA PMID:33316467
- MYB3R-2 (Transcription factor MYB3R-2): involved in, IDA PMID:19279197
- NAC45 (NAC domain-containing protein 45): involved in, IDA PMID:19135985
- RR22: involved in, IDA PMID:22383541
- NAC20 (NAC domain-containing protein 20): involved in, IDA PMID:32989010
- BZIP12 (bZIP transcription factor 12): involved in, IDA PMID:20039193
- PCF2 (Transcription factor PCF2): involved in, IDA PMID:12000681; involved in, IDA PMID:9338963
- GRF4: involved in, IDA PMID:24532604
- EIL1A: involved in, IDA PMID:25995326; involved in, IDA PMID:30002253
- IRO2 (Protein IRON-RELATED TRANSCRIPTION FACTOR 2): involved in, IDA PMID:17559517; involved in, IMP PMID:21331630; involved in, IMP PMID:26224556
- PIL13: involved in, IDA PMID:22984180
- MYB2 (Transcription factor MYB2): involved in, IDA PMID:22301384
- BC1: involved in, IDA PMID:27879391
- MADS6: involved in, IDA PMID:19820190
- GIF1: involved in, IDA PMID:29051769
- MYB4 (Transcription factor MYB4): involved in, IDA PMID:20807373
- LAX1 (Transcription factor LAX PANICLE 1): involved in, IDA PMID:13130077
- Os04g0580700: involved in, IDA PMID:19820190
- MYBS1 (Transcription factor MYBS1): involved in, IDA PMID:12172034
- CWZF7 (Cysteine-tryptophan domain-containing zinc finger protein 7): involved in, IDA PMID:31830332
- KIN4A: involved in, IDA PMID:21325138
- NAC048 (NAC domain-containing protein 48): involved in, IDA PMID:20632034
- CBT (Calmodulin-binding transcription activator CBT): involved in, IDA PMID:16192280
- NAC26 (NAC domain-containing protein 26): involved in, IDA PMID:32989010
- EIL1B (Protein ETHYLENE-INSENSITIVE 3-like 1b): involved in, IDA PMID:19798512; involved in, IDA PMID:30002253
- NAC071 (NAC domain-containing protein 71): involved in, IDA PMID:20632034
- RISBZ1 (bZIP transcription factor RISBZ1): involved in, IDA PMID:15685292; involved in, IDA PMID:16798940; involved in, IDA PMID:19473328
- LG2 (Transcription factor LG2): involved in, IDA PMID:22353606
- EHD2: involved in, IDA PMID:18774969; involved in, IMP PMID:18790997
- DREB2A (Dehydration-responsive element-binding protein 2A): involved in, IDA PMID:12609047
- MYBS2 (Transcription factor MYBS2): involved in, IDA PMID:12172034
- LAX2 (Protein LAX PANICLE 2): involved in, IDA PMID:21963665
- STAR3 (Zinc finger protein STAR3): involved in, IDA PMID:19880795
- FZP: involved in, IDA PMID:12835399
- SPL14 (Squamosa promoter-binding-like protein 14): involved in, IDA PMID:24170127

positive regulation of GTPase activity (biological process, GO:0043547)
- GAP1 (GTPase activating protein 1): involved in, IDA PMID:19086295

positive regulation of abscisic acid-activated signaling pathway (biological process, GO:0009789)
- BZIP12: involved in, IDA PMID:20039193
- BZIP46 (bZIP transcription factor 46): involved in, IMP PMID:22301130

positive regulation of auxin mediated signaling pathway (biological process, GO:0010929)
- LOC_Os10g25810: involved in, ISS
- SUV3 (ATP-dependent RNA helicase SUV3, mitochondrial): involved in, IMP PMID:25184028
- LOC_Os04g38630 (ATP-dependent RNA helicase SUV3L, mitochondrial): involved in, ISS
- BG1: involved in, IMP PMID:26283354

positive regulation of brassinosteroid mediated signaling pathway (biological process, GO:1900459)
- BSK3 (Probable serine/threonine-protein kinase BSK3): involved in, IMP PMID:26697897
- DLT (Protein DWARF AND LOW-TILLERING): involved in, IMP PMID:19220793

positive regulation of cell growth (biological process, GO:0030307)
- ARGOS: involved in, IDA PMID:19161943

positive regulation of cell population proliferation (biological process, GO:0008284)
- ARGOS: involved in, IDA PMID:19161943

positive regulation of cellular response to phosphate starvation (biological process, GO:0080040)
- SPX1: involved in, IMP PMID:19000161
- BHLH6: involved in, IMP PMID:33128314

positive regulation of cytokinin-activated signaling pathway (biological process, GO:0080038)
- AHP2 (Histidine-containing phosphotransfer protein 2): involved in, IMP PMID:24578505
- SUV3: involved in, IMP PMID:25184028
- LOC_Os04g38630: involved in, ISS
- AHP1 (Histidine-containing phosphotransfer protein 1): involved in, IMP PMID:24578505

positive regulation of defense response (biological process, GO:0031349)
- LOL5 (Protein LOL5): involved in, IMP PMID:17404758

positive regulation of defense response to bacterium (biological process, GO:1900426)
- GAP1: involved in, IMP PMID:19086295
- SPL14: involved in, IMP PMID:30886331

positive regulation of defense response to insect (biological process, GO:1900367)
- AOC: involved in, IMP PMID:25627217; involved in, IMP PMID:26025049; involved in, IMP PMID:25239066

positive regulation of developmental growth (biological process, GO:0048639)
- GPA1: involved in, IMP PMID:10377457

positive regulation of gibberellic acid mediated signaling pathway (biological process, GO:0009939)
- SUV3: involved in, IMP PMID:25184028
- HAZ1: involved in, IMP PMID:21951842
- LOC_Os04g38630: involved in, ISS

positive regulation of gibberellin biosynthetic process (biological process, GO:0010372)
- BCL2 (Basic helix-loop-helix protein 79): involved in, IMP PMID:34360554
- BCL1 (Basic helix-loop-helix protein 80): involved in, IMP PMID:34360554

positive regulation of growth (biological process, GO:0045927)
- LOL5: involved in, IMP PMID:17404758

positive regulation of growth rate (biological process, GO:0040010)
- JMJ705 (Lysine-specific demethylase JMJ705): involved in, IMP PMID:24280387
- JMJ703: involved in, IMP PMID:23357881

positive regulation of innate immune response (biological process, GO:0045089)
- SERK2: involved in, IMP PMID:24482436

positive regulation of leaf senescence (biological process, GO:1900057)
- WRKY5: involved in, IMP PMID:31505875

positive regulation of long-day photoperiodism, flowering (biological process, GO:0048578)
- HD3B (Protein HEADING DATE 3B): involved in, IMP PMID:22422935
- TRX1 (Histone-lysine N-methyltransferase TRX1): involved in, IMP PMID:24420930
- FTIP1 (FT-interacting protein 1): involved in, IMP PMID:28254780

positive regulation of meiotic DNA double-strand break formation (biological process, GO:1903343)
- MEL1: involved in, IMP PMID:27521428

positive regulation of organ growth (biological process, GO:0046622)
- ARGOS: involved in, IDA PMID:19161943

positive regulation of organelle organization (biological process, GO:0010638)
- GLK1: involved in, IGI PMID:19808806

positive regulation of pattern recognition receptor signaling pathway (biological process, GO:0062208)
- TPR1 (Protein TPR1): involved in, IMP PMID:30610168

positive regulation of programmed cell death (biological process, GO:0043068)
- MADS29 (MADS-box transcription factor 29): involved in, IMP PMID:22408076
- EAT1: involved in, IMP PMID:23385589
- PTC1: involved in, IMP PMID:21515697

positive regulation of respiratory burst (biological process, GO:0060267)
- RACK1A: involved in, IMP PMID:18723578

positive regulation of response to oxidative stress (biological process, GO:1902884)
- DHHC9 (Protein S-acyltransferase DHHC9): involved in, IMP PMID:38180963

positive regulation of response to salt stress (biological process, GO:1901002)
- DHHC9: involved in, IMP PMID:38180963
- NAC022: involved in, IMP PMID:26834774
- MPK5: involved in, IMP PMID:12615946
- MYB3R-2: involved in, IMP PMID:17293435
- CPK13 (Calcium-dependent protein kinase 13): involved in, IMP PMID:10929125
- CLPD1: involved in, IMP PMID:27457985
- CPK12: involved in, IMP PMID:21883553
- BZIP12: involved in, IMP PMID:20039193
- RCN1: involved in, IMP PMID:24908511
- NHX1 (Sodium/hydrogen exchanger 1): involved in, IMP PMID:14988485
- MYB2: involved in, IMP PMID:22301384
- LEA17 (Late embryogenesis abundant protein 17): involved in, IMP PMID:23024799
- SUV3: involved in, IMP PMID:23808500; involved in, IMP PMID:25184028
- GAP1: involved in, IMP PMID:23550829
- NAC048: involved in, IMP PMID:17587305
- LOC_Os04g38630: involved in, ISS
- NAC071: involved in, IMP PMID:20632034
- SKIPA (SNW/SKI-interacting protein A): involved in, IMP PMID:19339499
- NAC002 (NAC domain-containing protein 2): involved in, IMP PMID:16924117
- B'KAPPA (Serine/threonine protein phosphatase 2A 57 kDa regulatory subunit B' kappa isoform): involved in, IMP PMID:31221736
- SIK1 (LRR receptor-like serine/threonine-protein kinase SIK1): involved in, IMP PMID:20128882
- HAK5 (Potassium transporter 5): involved in, IDA PMID:21084222; involved in, IDA PMID:25157029

positive regulation of response to water deprivation (biological process, GO:1902584)
- NAC022: involved in, IMP PMID:26834774
- NMCP1B (Nuclear matrix constituent protein 1b): involved in, IMP PMID:32129897
- CPK9: involved in, IMP PMID:24884869
- MYB3R-2: involved in, IMP PMID:17293435
- CLPD1: involved in, IMP PMID:27457985
- BZIP12: involved in, IMP PMID:20039193
- MYB2: involved in, IMP PMID:22301384
- LEA17: involved in, IMP PMID:23024799
- SUV3: involved in, IMP PMID:23808500
- NAC048: involved in, IMP PMID:17587305
- LOC_Os04g38630: involved in, ISS
- SKIPA: involved in, IMP PMID:19339499
- NAC002: involved in, IMP PMID:16924117
- SIK1: involved in, IMP PMID:20128882

positive regulation of salicylic acid mediated signaling pathway (biological process, GO:0080151)
- WRKY45-1: involved in, IDA PMID:21726399

positive regulation of seed germination (biological process, GO:0010030)
- PP2C51: involved in, IMP PMID:28000033

positive regulation of short-day photoperiodism, flowering (biological process, GO:0048576)
- HD3B: involved in, IMP PMID:22422935
- MADS51 (MADS-box transcription factor 51): involved in, IMP PMID:17951465
- HD1: involved in, IMP PMID:12700762
- EHD1 (Two-component response regulator ORR30): involved in, IMP PMID:15078816

positive regulation of siderophore biosynthetic process (biological process, GO:1900706)
- IRO2: involved in, IMP PMID:17559517
